Organism: Homo sapiens
Source: miEAA, NPInter mature

microRNAs (2):
hsa-miR-214-5p hsa-miR-486-3p

microRNA set: RP11-51C14.1
